Organism: Homo sapiens
Source: Human Protein Atlas

Genes (854):
ABAT ABCA1 ABCC1 ABCC2 ABCC8 ABCC9 ABL1 ACAT1 ACE ACHE ACLY ACP3 ACTN1 ADA ADH1A ADH1B ADH1C ADORA1 ADORA2A ADORA2B ADORA3 ADRA1A ADRA1B ADRA1D ADRA2A
ADRA2B ADRA2C ADRB1 ADRB2 ADRB3 AGTR1 AHR AKR1B1 AKR1C2 AKR1D1 ALAD ALB ALDH2 ALDH3B2 ALK ALOX5 ALPG AMY2A ANGPT2 ANGPTL3 ANO1 ANXA1 ANXA2 ANXA3 ANXA4
ANXA5 AOC3 APOC3 APP AR ATIC ATP1A1 ATP2A1 ATP2A2 ATP2B1 ATP2B2 ATP2B3 ATP2B4 ATP2C1 ATP2C2 ATP4A ATP4B ATP6V1B2 ATP6V1C1 AVPR1A AVPR1B AVPR2 AXL BCHE BCL2
BCR BDKRB2 BGLAP BHMT BLVRB BMPR1A BMPR2 BRAF BST1 BTK C1S C3 C4A C4B C5 C5AR1 CA1 CA12 CA13 CA14 CA2 CA3 CA4 CA5A CA5B
CA6 CA7 CA9 CACNA1A CACNA1B CACNA1C CACNA1D CACNA1E CACNA1F CACNA1G CACNA1H CACNA1I CACNA1S CACNA2D1 CACNA2D2 CACNA2D3 CACNA2D4 CACNB1 CACNB2 CACNB3 CACNB4 CACNG1 CACNG2 CACNG3 CACNG4
CACNG5 CACNG6 CACNG7 CACNG8 CALCA CALCB CALCRL CALM1 CALY CAMLG CARTPT CASP3 CASR CAT CCDC51 CCKAR CCKBR CCND1 CCR4 CCR5 CD19 CD2 CD22 CD247 CD274
CD33 CD3D CD3E CD3G CD4 CD44 CD52 CD79B CD80 CD86 CDA CDK4 CDK6 CFTR CHRM1 CHRM2 CHRM3 CHRM4 CHRM5 CHRNA10 CHRNA2 CHRNA3 CHRNA4 CHRNA5 CHRNA6
CHRNA7 CHRNA9 CHRNB2 CHRNB3 CHRNB4 CKB CKM CKMT1A CKMT1B CKMT2 CLCN2 CNR1 CNR2 COL1A1 COL2A1 COL3A1 COMT CPB2 CPS1 CPT1A CPT2 CRBN CRHR1 CSF1R CSF2RA
CSF2RB CSF3R CSNK1E CTLA4 CXCR4 CYP11A1 CYP11B1 CYP11B2 CYP17A1 CYP19A1 CYP3A4 CYP51A1 CYSLTR1 CYSLTR2 DBH DCK DDC DDR2 DGAT2 DHFR DHODH DIO3 DMD DNMT1 DPEP1
DPP4 DPYD DRD1 DRD2 DRD3 DRD4 DRD5 ECHS1 EDNRA EDNRB EEF2 EGF EGFR EGLN1 EGLN2 EGLN3 ELANE ELOVL4 EPAS1 EPCAM EPHA2 EPOR ERBB2 ERBB4 ESR1
ESR2 ESRRG ETFDH EZH2 F10 F11 F12 F13A1 F13B F2 F2R F3 F5 F7 F8 F9 FABP7 FADS1 FADS2 FCER1A FCER1G FCGR1A FCGR2A FCGR2B FCGR3A
FCGR3B FCGRT FDPS FFAR1 FFAR4 FGA FGB FGF1 FGF2 FGFR1 FGFR2 FGFR3 FGFR4 FGG FKBP1A FLT1 FLT3 FLT4 FN1 FNTA FNTB FOLH1 FOLR1 FPGS FRK
FSHR FTH1 FTL FXYD2 GAA GABBR1 GABBR2 GABRA1 GABRA2 GABRA3 GABRA4 GABRA5 GABRA6 GABRB1 GABRB2 GABRB3 GABRD GABRE GABRG1 GABRG2 GABRG3 GABRP GABRQ GAMT GANAB
GANC GAPDH GART GAST GCGR GGCX GGPS1 GHR GHRHR GIP GLP1R GLP2R GLRA1 GLRA2 GLRA3 GNRHR GRIA1 GRIK1 GRIK2 GRIK3 GRIK4 GRIK5 GRIN1 GRIN2A GRIN2B
GRIN2C GRIN2D GRIN3A GRIN3B GRM5 GSR GSS GUCY1A1 GUCY1A2 GUCY1B1 GUCY2C HADH HAO1 HBA1 HBA2 HBB HCAR2 HCAR3 HCRTR1 HCRTR2 HDAC1 HDAC10 HDAC11 HDAC2 HDAC3
HDAC4 HDAC5 HDAC6 HDAC7 HDAC8 HDAC9 HMGCR HMMR HPD HPRT1 HRH1 HRH2 HRH3 HRH4 HSD11B1 HSD17B10 HSD3B1 HSD3B2 HTR1A HTR1B HTR1D HTR1E HTR1F HTR2A HTR2B
HTR2C HTR3A HTR3B HTR3C HTR3D HTR3E HTR4 HTR6 HTR7 ICAM1 IDE IDH1 IDH2 IDH3A IFNAR1 IFNAR2 IFNG IFNGR1 IFNGR2 IGF1R IGHG1 IGHG2 IGHG4 IKBKB IL11RA
IL12B IL13 IL17A IL17F IL1B IL1R1 IL23A IL2RA IL2RB IL2RG IL36R IL3RA IL4 IL4R IL5 IL5RA IL6 IL6R IMPDH1 IMPDH2 INSR ITGA2B ITGA4 ITGAL ITGAV
ITGAX ITGB1 ITGB3 ITGB7 JAK1 JAK2 JAK3 JUN KCNA1 KCNA10 KCNA2 KCNA3 KCNA4 KCNA5 KCNA6 KCNA7 KCNB1 KCNB2 KCNC1 KCNC2 KCNC3 KCND1 KCND2 KCND3 KCNH2
KCNH6 KCNH7 KCNJ1 KCNJ10 KCNJ11 KCNJ12 KCNJ14 KCNJ15 KCNJ2 KCNJ3 KCNJ4 KCNJ8 KCNK2 KCNK3 KCNK9 KCNMA1 KCNMB1 KCNMB2 KCNMB3 KCNMB4 KCNN1 KCNN2 KCNN3 KCNN4 KCNQ1
KDR KEAP1 KIT KLK3 KLKB1 KRAS KRT12 KRT2 LAG3 LCK LDHA LDHB LEPR LHCGR LIPF LPL LTA M6PR MAOA MAOB MAP1A MAP2 MAP2K1 MAP2K2 MAP3K1
MAP4 MAPK1 MAPK11 MAPK3 MAPT MB MC1R MC2R MC4R MDH2 MET MGAM MME MMUT MOCS2 MPL MR1 MRC1 MS4A1 MS4A2 MST1R MT-ND1 MTNR1A MTNR1B MTOR
MTR MTTP MYH7 NDUFV3 NEU1 NFKB1 NFKB2 NISCH NNMT NNT NOD2 NOS1 NOS2 NOS3 NPC1L1 NPR1 NPR2 NPY NR1H4 NR1I2 NR3C1 NR3C2 NTRK1 NTRK2 NTRK3
NTSR2 ODC1 OGDH OPRD1 OPRK1 OPRM1 ORM1 ORM2 OXTR P2RX4 P2RY12 PAH PARP1 PARP2 PARP3 PCSK9 PDCD1 PDE10A PDE1B PDE3A PDE3B PDE4A PDE4B PDE4C PDE4D
PDE5A PDGFRA PDGFRB PDK1 PDXK PGA5 PGF PGR PIK3CA PIK3CD PIK3CG PKLR PLA2G10 PLA2G1B PLA2G2A PLAT PLAUR PLG PLIN3 PMEL PNLIP PNP POLA1 POLB POLE
POLE2 POLE3 POLE4 PPARA PPARD PPARG PPIA PPIF PPP3R1 PPP3R2 PRDX5 PRG2 PRKAA1 PRKAA2 PRKAB1 PRKAB2 PRKAG1 PRKAG2 PRKAG3 PRKCA PRKCB PRKCD PRKCE PRKCG PRKCI
PRKCQ PRKCZ PRLR PROC PROCR PROS1 PSMB1 PSMB10 PSMB2 PSMB5 PSMB8 PSMB9 PTAFR PTGDR PTGER1 PTGER2 PTGER3 PTGER4 PTGFR PTGIR PTGIS PTGS1 PTGS2 PTH1R PTH2R
QPRT RAF1 RAMP1 RAMP2 RAMP3 RARA RARB RARG REN RET RFK ROCK1 ROCK2 ROS1 RPE65 RPL3 RRM1 RRM2 RRM2B RXRA RXRB RXRG RYR1 RYR2 S1PR1
S1PR3 S1PR5 SCN10A SCN11A SCN1A SCN1B SCN2A SCN2B SCN3A SCN3B SCN4A SCN4B SCN5A SCN7A SCN8A SCN9A SCNN1A SCNN1B SCNN1D SCNN1G SCTR SDHA SDHD SELP SERPINB2
SERPINC1 SERPIND1 SERPINE1 SHBG SI SIGMAR1 SLAMF7 SLC10A1 SLC10A2 SLC12A1 SLC12A2 SLC12A3 SLC12A4 SLC12A5 SLC18A1 SLC18A2 SLC1A5 SLC22A11 SLC22A12 SLC22A6 SLC22A8 SLC25A4 SLC25A5 SLC25A6 SLC38A1
SLC38A2 SLC38A3 SLC38A4 SLC52A2 SLC5A1 SLC5A2 SLC5A5 SLC6A1 SLC6A2 SLC6A3 SLC6A4 SLC6A8 SLC7A11 SLC7A3 SLC7A7 SLC8A1 SLC9A3 SMN1 SMN2 SMO SNAP25 SOAT1 SOST SQLE SRC
SRD5A1 SRD5A2 SSTR1 SSTR2 SSTR3 SSTR4 SSTR5 SV2A SYK SYT2 TAAR1 TACR1 TACSTD2 TEK TFPI TFR2 TFRC TGFBR2 TH THRA THRB TK2 TLR2 TLR4 TLR7
TLR9 TNF TNFRSF17 TNFRSF1A TNFRSF8 TNFSF11 TNFSF13B TNNC1 TOP1 TOP1MT TOP2A TOP2B TPH1 TPH2 TPK1 TPMT TPO TRHR TRPA1 TRPM7 TRPM8 TRPV1 TRPV3 TSHR TSLP
TSPO TTR TUBA1A TUBA4A TUBB TUBB1 TUBB3 TUBB4B TUBD1 TUBE1 TUBG1 TXNRD1 TYK2 TYMP TYMS TYR UGCG VAMP1 VAMP2 VDR VEGFA VEGFB VKORC1 VKORC1L1 VWF
XDH XIAP XPO1 YES1

Gene class: FDA approved drug targets
